Organism: Mus musculus
Source: miEAA, TransmiR Transcription factors precursor

microRNAs (576):
mmu-let-7a-2, mmu-let-7g, mmu-let-7i, mmu-mir-100, mmu-mir-101a, mmu-mir-101b, mmu-mir-101c, mmu-mir-103-1, mmu-mir-103-2, mmu-mir-107, mmu-mir-1188, mmu-mir-1190, mmu-mir-1191b, mmu-mir-1199, mmu-mir-12178, mmu-mir-12180, mmu-mir-12181, mmu-mir-12184, mmu-mir-12185, mmu-mir-12186, mmu-mir-12188, mmu-mir-12191, mmu-mir-12192, mmu-mir-12193, mmu-mir-12196,
mmu-mir-12197, mmu-mir-12198, mmu-mir-12199, mmu-mir-12200, mmu-mir-12201, mmu-mir-1224, mmu-mir-1247, mmu-mir-124b, mmu-mir-1258, mmu-mir-125b-1, mmu-mir-1264, mmu-mir-126a, mmu-mir-126b, mmu-mir-1271, mmu-mir-128-1, mmu-mir-129-1, mmu-mir-129-2, mmu-mir-1291, mmu-mir-1298, mmu-mir-1306, mmu-mir-130a, mmu-mir-130b, mmu-mir-132, mmu-mir-133c, mmu-mir-135a-1,
mmu-mir-137, mmu-mir-138-1, mmu-mir-139, mmu-mir-142b, mmu-mir-143, mmu-mir-145a, mmu-mir-146b, mmu-mir-147, mmu-mir-148b, mmu-mir-149, mmu-mir-155, mmu-mir-15a, mmu-mir-15b, mmu-mir-16-1, mmu-mir-16-2, mmu-mir-1668, mmu-mir-17, mmu-mir-1843a, mmu-mir-185, mmu-mir-186, mmu-mir-187, mmu-mir-188, mmu-mir-1892, mmu-mir-1893, mmu-mir-1896,
mmu-mir-1897, mmu-mir-1898, mmu-mir-18a, mmu-mir-1903, mmu-mir-1906-1, mmu-mir-190b, mmu-mir-191, mmu-mir-1911, mmu-mir-1912, mmu-mir-192, mmu-mir-1927, mmu-mir-1928, mmu-mir-1929, mmu-mir-1930, mmu-mir-1931, mmu-mir-1934, mmu-mir-1936, mmu-mir-193a, mmu-mir-193b, mmu-mir-194-2, mmu-mir-1942, mmu-mir-1943, mmu-mir-1950, mmu-mir-1955, mmu-mir-195a,
mmu-mir-1962, mmu-mir-1963, mmu-mir-1964, mmu-mir-1967, mmu-mir-1968, mmu-mir-196a-1, mmu-mir-196a-2, mmu-mir-1970c, mmu-mir-1981, mmu-mir-1982, mmu-mir-19a, mmu-mir-19b-1, mmu-mir-204, mmu-mir-207, mmu-mir-20a, mmu-mir-210, mmu-mir-211, mmu-mir-212, mmu-mir-2137, mmu-mir-218-1, mmu-mir-218-2, mmu-mir-219a-2, mmu-mir-22, mmu-mir-23a, mmu-mir-23b,
mmu-mir-24-1, mmu-mir-24-2, mmu-mir-26a-1, mmu-mir-26b, mmu-mir-27a, mmu-mir-27b, mmu-mir-2861, mmu-mir-28a, mmu-mir-290b, mmu-mir-292b, mmu-mir-297a-1, mmu-mir-297a-2, mmu-mir-297a-3, mmu-mir-297a-4, mmu-mir-297b, mmu-mir-297c, mmu-mir-301b, mmu-mir-3058, mmu-mir-3060, mmu-mir-3062, mmu-mir-3064, mmu-mir-3065, mmu-mir-3067, mmu-mir-3073b, mmu-mir-3074-2,
mmu-mir-3075, mmu-mir-3076, mmu-mir-3077, mmu-mir-3083b, mmu-mir-3084-1, mmu-mir-3084-2, mmu-mir-3086, mmu-mir-3087, mmu-mir-3089, mmu-mir-3094, mmu-mir-3097, mmu-mir-3099, mmu-mir-30c-1, mmu-mir-30c-2, mmu-mir-30e, mmu-mir-31, mmu-mir-3101, mmu-mir-3102, mmu-mir-3103, mmu-mir-3106, mmu-mir-3108, mmu-mir-3112, mmu-mir-32, mmu-mir-320, mmu-mir-326,
mmu-mir-330, mmu-mir-331, mmu-mir-335, mmu-mir-339, mmu-mir-341, mmu-mir-342, mmu-mir-344f, mmu-mir-344i, mmu-mir-345, mmu-mir-3473c, mmu-mir-3473e, mmu-mir-3473f, mmu-mir-3473g, mmu-mir-3535, mmu-mir-3552, mmu-mir-3569, mmu-mir-3618, mmu-mir-362, mmu-mir-374b, mmu-mir-375, mmu-mir-3960, mmu-mir-3962, mmu-mir-3967, mmu-mir-3971, mmu-mir-421,
mmu-mir-425, mmu-mir-448, mmu-mir-449a, mmu-mir-449b, mmu-mir-449c, mmu-mir-455, mmu-mir-466a, mmu-mir-466b-1, mmu-mir-466b-2, mmu-mir-466b-3, mmu-mir-466b-4, mmu-mir-466b-5, mmu-mir-466b-6, mmu-mir-466b-7, mmu-mir-466b-8, mmu-mir-466c-1, mmu-mir-466c-2, mmu-mir-466c-3, mmu-mir-466d, mmu-mir-466e, mmu-mir-466f-1, mmu-mir-466f-2, mmu-mir-466f-3, mmu-mir-466f-4, mmu-mir-466g,
mmu-mir-466h, mmu-mir-466i, mmu-mir-466l, mmu-mir-466m, mmu-mir-466n, mmu-mir-466o, mmu-mir-466p, mmu-mir-467a-1, mmu-mir-467a-10, mmu-mir-467a-2, mmu-mir-467a-3, mmu-mir-467a-4, mmu-mir-467a-5, mmu-mir-467a-6, mmu-mir-467a-7, mmu-mir-467a-8, mmu-mir-467a-9, mmu-mir-467b, mmu-mir-467c, mmu-mir-467d, mmu-mir-467e, mmu-mir-484, mmu-mir-486b, mmu-mir-491, mmu-mir-497a,
mmu-mir-497b, mmu-mir-499, mmu-mir-500, mmu-mir-501, mmu-mir-504, mmu-mir-5046, mmu-mir-505, mmu-mir-5098, mmu-mir-5100, mmu-mir-5104, mmu-mir-5104b, mmu-mir-5112, mmu-mir-5113, mmu-mir-5116, mmu-mir-5121, mmu-mir-5122, mmu-mir-5125, mmu-mir-5126, mmu-mir-5128, mmu-mir-5129, mmu-mir-5130, mmu-mir-5131, mmu-mir-5132, mmu-mir-5133, mmu-mir-5134,
mmu-mir-5135, mmu-mir-532, mmu-mir-5615-1, mmu-mir-5618, mmu-mir-5619, mmu-mir-5620, mmu-mir-5626, mmu-mir-5627, mmu-mir-5709, mmu-mir-592, mmu-mir-598, mmu-mir-615, mmu-mir-6236, mmu-mir-6345, mmu-mir-6352, mmu-mir-6353, mmu-mir-6360, mmu-mir-6367, mmu-mir-6369, mmu-mir-6371, mmu-mir-6372, mmu-mir-6374, mmu-mir-6376, mmu-mir-6380, mmu-mir-6385,
mmu-mir-6387, mmu-mir-6388, mmu-mir-6391, mmu-mir-6392, mmu-mir-6399, mmu-mir-6403, mmu-mir-6405, mmu-mir-6407, mmu-mir-6409, mmu-mir-6414, mmu-mir-6516, mmu-mir-6537, mmu-mir-6538, mmu-mir-6539, mmu-mir-6541, mmu-mir-6546, mmu-mir-669a-1, mmu-mir-669a-10, mmu-mir-669a-11, mmu-mir-669a-12, mmu-mir-669a-2, mmu-mir-669a-3, mmu-mir-669a-4, mmu-mir-669a-5, mmu-mir-669a-6,
mmu-mir-669a-7, mmu-mir-669a-8, mmu-mir-669a-9, mmu-mir-669b, mmu-mir-669c, mmu-mir-669d, mmu-mir-669d-2, mmu-mir-669e, mmu-mir-669f, mmu-mir-669g, mmu-mir-669h, mmu-mir-669i, mmu-mir-669j, mmu-mir-669k, mmu-mir-669l, mmu-mir-669m-1, mmu-mir-669m-2, mmu-mir-669n, mmu-mir-669o, mmu-mir-669p-1, mmu-mir-669p-2, mmu-mir-670, mmu-mir-674, mmu-mir-675, mmu-mir-6769b,
mmu-mir-677, mmu-mir-681, mmu-mir-688, mmu-mir-6896, mmu-mir-6897, mmu-mir-6898, mmu-mir-6899, mmu-mir-6902, mmu-mir-6903, mmu-mir-6904, mmu-mir-6905, mmu-mir-6906, mmu-mir-6907, mmu-mir-6909, mmu-mir-691, mmu-mir-6912, mmu-mir-6914, mmu-mir-6915, mmu-mir-6916, mmu-mir-6917, mmu-mir-6919, mmu-mir-692-2, mmu-mir-6920, mmu-mir-6921, mmu-mir-6922,
mmu-mir-6923, mmu-mir-6924, mmu-mir-6926, mmu-mir-6927, mmu-mir-6928, mmu-mir-6929, mmu-mir-693, mmu-mir-6930, mmu-mir-6933, mmu-mir-6936, mmu-mir-6938, mmu-mir-6939, mmu-mir-694, mmu-mir-6940, mmu-mir-6942, mmu-mir-6943, mmu-mir-6944, mmu-mir-6945, mmu-mir-6946, mmu-mir-695, mmu-mir-6950, mmu-mir-6951, mmu-mir-6953, mmu-mir-6955, mmu-mir-6956,
mmu-mir-6957, mmu-mir-6958, mmu-mir-6959, mmu-mir-6960, mmu-mir-6962, mmu-mir-6963, mmu-mir-6964, mmu-mir-6965, mmu-mir-6966, mmu-mir-6967-1, mmu-mir-6967-2, mmu-mir-6968, mmu-mir-697, mmu-mir-6970, mmu-mir-6971, mmu-mir-6973a, mmu-mir-6973b, mmu-mir-6977, mmu-mir-6978, mmu-mir-6979, mmu-mir-698, mmu-mir-6982, mmu-mir-6985, mmu-mir-6986, mmu-mir-6988,
mmu-mir-6989, mmu-mir-6990, mmu-mir-6991, mmu-mir-6993, mmu-mir-6994, mmu-mir-6995, mmu-mir-6996, mmu-mir-6998, mmu-mir-6999, mmu-mir-700, mmu-mir-7001, mmu-mir-7002, mmu-mir-7004, mmu-mir-7005, mmu-mir-7006, mmu-mir-7009, mmu-mir-701, mmu-mir-7011, mmu-mir-7012, mmu-mir-7015, mmu-mir-7016, mmu-mir-7017, mmu-mir-7019, mmu-mir-7020, mmu-mir-7021,
mmu-mir-7022, mmu-mir-7023, mmu-mir-7024, mmu-mir-7025, mmu-mir-7026, mmu-mir-7028, mmu-mir-7030, mmu-mir-7032, mmu-mir-7033, mmu-mir-7034, mmu-mir-7035, mmu-mir-7036b, mmu-mir-7037, mmu-mir-7038, mmu-mir-7040, mmu-mir-7041, mmu-mir-7042, mmu-mir-7044, mmu-mir-7046, mmu-mir-7048, mmu-mir-7049, mmu-mir-705, mmu-mir-7051, mmu-mir-7052, mmu-mir-7053,
mmu-mir-7055, mmu-mir-7057, mmu-mir-7059, mmu-mir-706, mmu-mir-7060, mmu-mir-7062, mmu-mir-7063, mmu-mir-7064, mmu-mir-7065, mmu-mir-7066, mmu-mir-7067, mmu-mir-7068, mmu-mir-7069, mmu-mir-7071, mmu-mir-7079, mmu-mir-7080, mmu-mir-7081, mmu-mir-7082, mmu-mir-7083, mmu-mir-7084, mmu-mir-7086, mmu-mir-7087, mmu-mir-7089, mmu-mir-709, mmu-mir-7092,
mmu-mir-7115, mmu-mir-7117, mmu-mir-7119, mmu-mir-718, mmu-mir-719, mmu-mir-721, mmu-mir-7212, mmu-mir-7213, mmu-mir-7215, mmu-mir-7216, mmu-mir-7218, mmu-mir-7219, mmu-mir-7220, mmu-mir-7223, mmu-mir-7226, mmu-mir-7227, mmu-mir-7231, mmu-mir-7235, mmu-mir-7237, mmu-mir-7240, mmu-mir-7243, mmu-mir-744, mmu-mir-7578, mmu-mir-759, mmu-mir-760,
mmu-mir-761, mmu-mir-762, mmu-mir-764, mmu-mir-7647, mmu-mir-7652, mmu-mir-7653, mmu-mir-7655, mmu-mir-7658, mmu-mir-7660, mmu-mir-7661, mmu-mir-7665, mmu-mir-7671, mmu-mir-7672, mmu-mir-7674, mmu-mir-7675, mmu-mir-7676-1, mmu-mir-7676-2, mmu-mir-7677, mmu-mir-7678, mmu-mir-7681, mmu-mir-7687, mmu-mir-7688, mmu-mir-770, mmu-mir-8090, mmu-mir-8093,
mmu-mir-8096, mmu-mir-8097, mmu-mir-8098, mmu-mir-8099-1, mmu-mir-8100, mmu-mir-8103, mmu-mir-8104, mmu-mir-8105, mmu-mir-8107, mmu-mir-8108, mmu-mir-8109, mmu-mir-8112, mmu-mir-8114, mmu-mir-8115, mmu-mir-8116, mmu-mir-8118, mmu-mir-8119, mmu-mir-873a, mmu-mir-874, mmu-mir-876, mmu-mir-879, mmu-mir-9-3, mmu-mir-92a-1, mmu-mir-92b, mmu-mir-935,
mmu-mir-9769

microRNA set: Rad21
